Organism: Homo sapiens
Source: Harmonizome dataset Reactome Pathways 2024
Set type: pathway
Association: protein-pathway associations from curated pathways
Measurement: association by literature curation

Genes (47):
CCNH, CDK7, CHD3, CHD4, EHMT2, ERCC2, ERCC3, ERCC6, GATAD2A, GATAD2B, GTF2H1, GTF2H2, GTF2H3, GTF2H4, GTF2H5, HDAC1, HDAC2, KAT2A, KAT2B, MBD3, MNAT1, MTA1, MTA2, MTA3, POLR1A,
POLR1B, POLR1C, POLR1D, POLR1E, POLR1F, POLR1G, POLR1H, POLR2E, POLR2F, POLR2H, POLR2K, POLR2L, RBBP4, RBBP7, RRN3, TAF1A, TAF1B, TAF1C, TAF1D, TBP, TTF1, UBTF

Gene list: RNA Polymerase I Transcription Initiation
Link: https://reactome.org/PathwayBrowser/#/R-HSA-73762
